Organism: Homo sapiens
Source: miEAA, NPInter mature

microRNAs (1):
- hsa-miR-106a-3p

microRNA set: RP11-744N12.2
